abnormal mammary duct terminal end bud morphology
Mus musculus, Mouse Genome Informatics, Mammalian Phenotype annotations of single-gene genotypes

any structural anomaly of the unique club-shaped epithelial structure that develops at the tip of the mammary duct at the onset of puberty (approximately 3 weeks of age in mouse) under the action of circulating hormones; terminal end buds (TEBs) consist of an outer layer of undifferentiated myoepithelial progenitor cells (cap cells), and a multilayered inner core of luminal epithelial cells (body) fated to form the walls of the ductal lumen; both layers have high rates of mitosis, consistent with a motile organ dedicated to ductal morphogenesis; TEBs proliferate, ramify, and actively invade the fad pad to allow the formation of a complex branching structure; this process of branching morphogenesis concludes at about 10-12 weeks of age in mouse, when TEBs have traversed the length of the fat pad and a fully developed ductal tree has formed

Identifier: MP:0013782
Synonyms: abnormal mammary duct TEB morphology
Parent terms: is a abnormal mammary gland duct morphology
Child terms with annotated genes: decreased mammary duct terminal end bud number (1)

Genes whose perturbation gives this phenotype (3):
- Gsn (gelsolin): Gsn<tm1Djk>/Gsn<tm1Djk> PMID:10985859
- Igfbp7 (insulin-like growth factor binding protein 7): Igfbp7<tm1.1Dds>/Igfbp7<tm1.1Dds> PMID:24505323; Igfbp7<tm1.1Dds>/Igfbp7<+> PMID:24505323
- Mir31 (microRNA 31): Mir31<em1Nju>/Mir31<em1Nju> PMID:29051494

Further genes annotated to more specific terms (1):
Brca2
